snip1
Homo sapiens, Harmonizome dataset GeneRIF Biological Term Annotations

Smad nuclear interacting protein 1. This gene encodes a protein that contains a coiled-coil motif and C-terminal forkhead-associated (FHA) domain. The encoded protein functions as a transcriptional coactivator that increases c-Myc activity and inhibits transforming growth factor beta (TGF-beta) and nuclear factor kappa-B (NF-kB) signaling. The encoded protein also regulates the stability of cyclin D1 mRNA, and may play a role in cell proliferation and cancer progression. Mutations in this gene are a cause of psychomotor retardation, epilepsy, and craniofacial dysmorphism (PMRED). [provided by RefSeq, Mar 2012] (NCBI Entrez Gene Database, 79753)

Set type: biological term
Association: gene-biological term associations from literature-supported statements describing functions of genes
Measurement: association by literature curation

Genes (12):
- BRAT1 (BRCA1 associated ATM activator 1)
- CCND1 (cyclin D1)
- CRADD (CARD and death domain containing adaptor protein)
- FLVCR1 (FLVCR choline and heme transporter 1)
- HARS1 (histidyl-tRNA synthetase 1)
- HDAC1 (histone deacetylase 1)
- HIF1A (hypoxia inducible factor 1 subunit alpha)
- RB1 (RB transcriptional corepressor 1)
- SLC6A3 (solute carrier family 6 member 3)
- SNIP1 (Smad nuclear interacting protein 1)
- TUBGCP6 (tubulin gamma complex component 6)
- TWIST2 (twist family bHLH transcription factor 2)
